regulation of multicellular organismal process
Macaca mulatta, Gene Ontology annotations

Any process that modulates the frequency, rate or extent of a multicellular organismal process, the processes pertinent to the function of a multicellular organism above the cellular level; includes the integrated processes of tissues and organs.

Identifier: GO:0051239
Parent terms: is a regulation of biological process
Regulates: regulates multicellular organismal process
Child terms with annotated genes: regulation of cytokine production (564); regulation of epithelial cell migration (46); regulation of very-low-density lipoprotein particle remodeling (5); regulation of lipoprotein particle clearance (13); regulation of somitogenesis (4); regulation of ossification (78); regulation of heat generation (5); regulation of tissue remodeling (41); regulation of plasma lipoprotein oxidation (2); regulation of leukotriene production involved in inflammatory response (1); regulation of multicellular organism growth (14); regulation of hair cycle (18); regulation of respiratory gaseous exchange (9); regulation of system process (306); regulation of organ growth (27); regulation of hair follicle maturation (5); regulation of behavior (45); regulation of coagulation (56); regulation of cell activation (390); positive regulation of multicellular organismal process (1028); negative regulation of multicellular organismal process (662); regulation of respiratory burst involved in inflammatory response (3); regulation of ovulation (2); regulation of morphogenesis of a branching structure (28); regulation of mucus secretion (2); regulation of high-density lipoprotein particle assembly (2); regulation of chylomicron remodeling (2); regulation of cold-induced thermogenesis (110); regulation of amyloid-beta clearance (9); regulation of sperm capacitation (5); regulation of fear response (5); regulation of histamine secretion by mast cell (4); regulation of oogenesis (1); regulation of determination of dorsal identity (3); regulation of multicellular organismal development (789); regulation of stem cell population maintenance (18)
Aspect: biological process
Further genes annotated only to more specific terms: 1890
Evidence codes: IEA electronic annotation

Genes annotated directly: involved in, IEA (37):
CDC20 CSK DRD3 DICER1 MPL FGF3 MECP2 AHR MMP9 PTK2 SMAD2 LRRK2 INSR IL4 HGF CRYBG2 SIRT1 CCN4 SIRT2 TNFRSF1A NPTN ZNF683 ROBO1 ANGPT2 NKX3-1
ACVR1C MBD5 TNF ACVR1B PDGFB DLG5 DUSP10 TGFBR2 TGFBR1 PTK2B ERBIN ANGPTL4
